GO term: cAMP response element binding
Species: Dictyostelium discoideum
Database: Gene Ontology annotations
Description: Binding to a cyclic AMP response element (CRE), a short palindrome-containing sequence found in the promoters of genes whose expression is regulated in response to cyclic AMP.
Identifier: GO:0035497
Synonyms: cAMP-responsive element binding; CRE binding; cyclic AMP response element binding; cyclic-AMP response element binding; cyclic-AMP-responsive element binding
Parent terms: is a RNA polymerase II cis-regulatory region sequence-specific DNA binding
Aspect: molecular function
Evidence codes: IBA biological aspect of ancestor; IDA direct assay

Genes annotated directly (2):
- bzpF (hypothetical protein): enables, IDA PMID:21810415
- bzpJ (hypothetical protein): enables, IBA
